# MYBL2 (MYB proto-oncogene like 2)

Organism: Homo sapiens
Source: ChEA3, Enrichr query co-occurrence library
Content: the 300 genes that most often appear with the factor in gene lists submitted for enrichment analysis

Co-occurring genes (298):
AURKB, RRM2, BIRC5, CDC20, CCNA2, TOP2A, PLK1, UBE2C, TPX2, MKI67, TK1, KIF2C, CCNB1, MCM10, FOXM1, CDK1, CDC6, NUSAP1, DLGAP5, KIF20A, KIF11, CDCA8, MCM7, MELK, AURKA,
BUB1B, PBK, ASF1B, DTL, CEP55, PRC1, CDC45, CDCA5, UHRF1, NCAPH, CCNB2, CENPF, NCAPG, EXO1, KIF4A, BUB1, MCM5, ASPM, CENPE, TTK, MCM3, KIF23, MAD2L1, LMNB1, RAD51,
CDCA3, ANLN, LRIG1, TRIP13, NDC80, SHCBP1, MCM6, KIF14, NUF2, TYMS, NEK2, CDT1, GINS1, HMMR, GTSE1, GINS2, TACC3, ESPL1, FANCA, HJURP, MCM4, CENPA, E2F8, KIF15, SPAG5,
KIF18B, CDC25A, E2F1, CDKN3, SPC25, KIFC1, CLSPN, FEN1, CDCA2, SLC25A15, RAD51AP1, BRCA1, RACGAP1, HELLS, CHEK1, FANCI, CKAP2L, KNL1, RAD54L, ESCO2, CCNF, HMGB2, SPC24, NCAPG2, CENPM,
ZWINT, TROAP, PCNA, ECT2, CDCA7, SGO1, BLM, PIMREG, SKA1, PKMYT1, UBE2T, ATAD2, DEPDC1, PLK4, EZH2, E2F2, H2AX, SKA3, IQGAP3, CCNE2, DEPDC1B, GMNN, CKS2, KPNA2, SACK1D,
CHAF1B, OIP5, CDC25C, CHAF1A, POLE2, SMC4, ARHGAP11A, PTTG1, STMN1, TIMELESS, STIL, PCLAF, CENPU, CENPI, NCAPD2, FANCD2, PRR11, FBXO5, ERCC6L, RRM1, WDHD1, TICRR, KIF22, KNTC1, NEIL3,
CENPN, ORC6, KIF18A, E2F7, DSCC1, POLK, SMC2, DNMT1, BHLHE40, CCNE1, NCOA3, CENPK, MRPL36, CKS1B, CENPW, RFC4, RFC5, TCF19, POLR1B, PRIM1, RFC3, CENPH, CIT, KIF20B, MYC,
POLE, DHFR, PSRC1, TMPO, WDR76, MND1, BRCA2, HASPIN, CDC7, ZWILCH, INCENP, HMGA1, CHEK2, MTHFD2, CKAP2, RECQL4, DBF4, CDK2, RNASEH2A, RFC2, EGR1, BARD1, CCND1, SGO2, SLC7A5,
POLD1, DIAPH3, UBE2S, POLA2, SAPCD2, NASP, DNA2, HOOK2, POLA1, PSAT1, SPDL1, TRAIP, SKP2, DDIAS, MTFR2, PIF1, H2AZ1, MSH6, FIGNL1, TMEM97, TUBB2A, FAM111B, TUBA1B, PARP1, CDC25B,
LMNB2, UNG, PHGDH, CHTF18, TFDP1, MYB, RBL1, SOAT2, PARPBP, WDR62, ATAD5, KNSTRN, TIPIN, VRK1, DDX39A, FOSL1, RCC1, DUT, XRCC2, FOS, SLC25A21, MASTL, DSN1, DDIT4, TUBA1C,
PHF19, CTPS1, POC1A, EME1, TFRC, GINS4, RANBP1, MYBL1, PXDN, CDCA4, LBR, HMGB3, MTHFD1, RAD54B, SUV39H1, CXXC1, MMS22L, SRMS, CDKN1A, MCM8, USP1, WEE1, DTYMK, HMGA2, DDR2,
ANP32E, ETV4, LRP8, SERPINE1, CELSR1, NSD2, CDKN2C, NT5DC2, PSMC3IP, NCAPD3, RMI2, H1-5, NDC1, ZNF367, FABP5P1, EIF4EBP1, TOPBP1, TUBB4B, HMOX1, CIP2A, MIS18BP1, JUN, LRR1
